# regulation of myoblast differentiation

Organism: Homo sapiens
Source: Harmonizome dataset GO Biological Process Annotations 2025
Set type: biological process
Association: gene-biological process associations from curated gene annotations
Measurement: association by literature curation

Any process that modulates the frequency, rate or extent of myoblast differentiation. A myoblast is a mononucleate cell type that, by fusion with other myoblasts, gives rise to the myotubes that eventually develop into skeletal muscle fibers. (Gene Ontology, GO_0045661)

Genes (59):
- MYF5 (myogenic factor 5)
- BOC (BOC cell adhesion associated, oncogene regulated)
- MYOG (myogenin)
- AKIRIN1 (akirin 1)
- TBX3 (T-box transcription factor 3)
- MUSTN1 (musculoskeletal, embryonic nuclear protein 1)
- FLOT2 (flotillin 2)
- BMP4 (bone morphogenetic protein 4)
- NOTCH1 (notch receptor 1)
- SMARCD1 (SWI/SNF related BAF chromatin remodeling complex subunit D1)
- RBM24 (RNA binding motif protein 24)
- SMARCD2 (SWI/SNF related BAF chromatin remodeling complex subunit D2)
- BRD7 (bromodomain containing 7)
- KLHL41 (kelch like family member 41)
- DLL1 (delta like canonical Notch ligand 1)
- SMARCC2 (SWI/SNF related BAF chromatin remodeling complex subunit C2)
- DPF3 (double PHD fingers 3)
- SMARCD3 (SWI/SNF related BAF chromatin remodeling complex subunit D3)
- ACTL6B (actin like 6B)
- POTEF (POTE ankyrin domain family member F)
- EID2B (EP300 interacting inhibitor of differentiation 2B)
- KAT5 (lysine acetyltransferase 5)
- MSTN (myostatin)
- SMYD1 (SET and MYND domain containing 1)
- TRIP4 (thyroid hormone receptor interactor 4)
- SMARCB1 (SWI/SNF related BAF chromatin remodeling complex subunit B1)
- ZFHX3 (zinc finger homeobox 3)
- ACTL6A (actin like 6A)
- MYF6 (myogenic factor 6)
- TMEM182 (transmembrane protein 182)
- PLCB1 (phospholipase C beta 1)
- PHF10 (PHD finger protein 10)
- SMARCE1 (SWI/SNF related BAF chromatin remodeling complex subunit E1)
- SMARCA4 (SWI/SNF related BAF chromatin remodeling complex subunit ATPase 4)
- MAPK14 (mitogen-activated protein kinase 14)
- SOSTDC1 (sclerostin domain containing 1)
- HIF1AN (hypoxia inducible factor 1 subunit alpha inhibitor)
- SOX4 (SRY-box transcription factor 4)
- ARID1A (AT-rich interaction domain 1A)
- IGFBP3 (insulin like growth factor binding protein 3)
- RANBP3L (RAN binding protein 3 like)
- RIPOR2 (RHO family interacting cell polarization regulator 2)
- BTG1 (BTG anti-proliferation factor 1)
- MEF2C (myocyte enhancer factor 2C)
- XKR8 (XK related 8)
- ARID2 (AT-rich interaction domain 2)
- SOX8 (SRY-box transcription factor 8)
- ANKRD2 (ankyrin repeat domain 2)
- ARID1B (AT-rich interaction domain 1B)
- CSRP3 (cysteine and glycine rich protein 3)
- LRRC8A (leucine rich repeat containing 8 VRAC subunit A)
- PBRM1 (polybromo 1)
- ZFP36L1 (ZFP36 like 1 zinc finger CCCH-type)
- SMARCA2 (SWI/SNF related BAF chromatin remodeling complex subunit ATPase 2)
- MYOD1 (myogenic differentiation 1)
- TGFB1 (transforming growth factor beta 1)
- SOX9 (SRY-box transcription factor 9)
- SMARCC1 (SWI/SNF related BAF chromatin remodeling complex subunit C1)
- SCAF1 (SR-related CTD associated factor 1)

Link: http://amigo.geneontology.org/amigo/term/GO:0045661
